Organism: Mus musculus
Source: Mouse Genome Informatics, Mammalian Phenotype annotations of single-gene genotypes

Genes whose perturbation gives this phenotype (6):
- Adgrg6 (adhesion G protein-coupled receptor G6): Adgrg6<tm1Taki>/Adgrg6<tm1Taki> PMID:24082093
- b2b635Clo: b2b635Clo/b2b635Clo PMID:28530678
- Hexim1 (hexamethylene bis-acetamide inducible 1): Hexim1<tm1Maqs>/Hexim1<tm1Maqs> PMID:15172687
- Pparg (peroxisome proliferator activated receptor gamma): Pparg<tm1Rev>/Pparg<tm1Rev> PMID:10549290
- Ryr2 (ryanodine receptor 2, cardiac): Ryr2<tm1.1Hta>/Ryr2<tm1.1Hta> PMID:9628868
- Slc8a1 (solute carrier family 8 (sodium/calcium exchanger), member 1): Slc8a1<tm1Yin>/Slc8a1<tm1Yin> PMID:12781968

Phenotype: abnormal fetal cardiomyocyte mitochondrial morphology
any structural anomaly of the semiautonomous, self replicating organelles in fetal and neonatal cardiomyocytes
Identifier: MP:0031607
Synonyms: abnormal cardiomyoblast mitochondria morphology; abnormal cardiomyoblast mitochondrial morphology; abnormal fetal cardiomyocyte mitochondria morphology; abnormal foetal cardiomyocyte mitochondria morphology; abnormal foetal cardiomyocyte mitochondrial morphology
Parent terms: is a abnormal fetal cardiomyocyte morphology; is a abnormal muscle fiber mitochondrial morphology
